Unc13c
Mus musculus, miEAA, miRTarBase mature

microRNAs (2):
- mmu-miR-9-5p
- mmu-miR-758-3p
